# BL1755 (MED23)

Organism: Homo sapiens
Source: Harmonizome dataset NURSA Protein Complexes
Set type: protein complex
Association: protein-protein complex associations by identification of protein in complex recovered using IP-MS
Measurement: protein complex by immuno-precipitation followed by mass spectrometry

Genes (189):
ACTA1, ACTB, ACTC1, ACTL6A, AHNAK, AIMP2, AKAP8L, ALDOA, ANXA1, ANXA2, API5, BAG2, C4B, CALML5, CAND1, CCAR2, CCDC171, CDC42BPA, CDC42BPB, CDC5L, CDK9, CEP170, CHD6, COLGALT1, CPSF7,
CUL2, DCD, DDX17, DDX5, DDX50, DDX52, DHX15, DHX9, DMAP1, DSP, DYNC2H1, EEF1A1, EEF1B2P3, EEF1D, EEF1G, EEF2, EFTUD2, EIF2S1, EIF4A2, EIF4A3, ELAVL1, ENO1, ENO3, EPB41L2, EPRS1,
EXOSC6, FASN, FEN1, FLNA, FTH1, FUBP1, GAPDH, GATAD2A, GPI, GTF3C5, GZMA, HCFC1, HMGB1, HNRNPA1, HNRNPAB, HNRNPH2, HNRNPK, HNRNPR, HNRNPU, HSP90AA1, HSP90AB1, HSP90B1, HSPA1B, HSPA1L, HSPA4,
HSPA5, HSPA6, HSPA8, HSPA9, HSPB1, IARS1, ILF2, JUP, KHSRP, KIF23, KPNB1, LARS1, LDHA, LDHB, LGALS7, LMNA, MAP2K2, MATR3, MOB1A, MSANTD3, MYH9, NACA, NAT10, NDRG1, NPM1,
NUCLEOLIN, NUMA1, NUP153, OSBPL3, P4HA1, P4HB, PARP1, PBRM1, PCBP1, PCBP2, PCNA, PDCD10, PDCD6IP, PDS5B, PDXDC1, PEX1, PGK1, PKM, PLOD1, PLOD2, PLOD3, PNO1, PRDX1, PRDX2, PRPF6,
PRPF8, PSMC6, PTBP1, PUF60, RAB1B, RACGAP1, RAD50, RAN, RANGAP1, RBM25, RCN1, RFC2, RIF1, RPL10A, RPL18, RPL19, RPL8, RPLP0, RPS27A, RPS4Y1, RPS8, RPSA, RUVBL1, RUVBL2, SEPTIN2,
SEPTIN7, SEPTIN9, SET, SF3A1, SF3B1, SFPQ, SHTN1, SMARCA1, SMARCB1, SMC1A, SNRNP200, STAT3, TAF15, TARDBP, TASOR, TBC1D15, TCOF1, TKT, TLN1, TOP2A, TOP2B, TPI1, TPR, TRIM21, TUBA1B,
TUBA3E, TUBB, TUBB4B, UBA1, VCP, VIM, XPO1, YWHAB, YWHAE, YWHAG, YWHAQ, YWHAZ, ZC3H14, ZNF862
